Disease: Progressive sensorineural hearing impairment
Species: Homo sapiens
Database: DisGeNET, all sources
UMLS: C1843156
Class: Disease or Syndrome

Score 0.3 or more (1):
- ACTG1 (actin gamma 1)

Score 0.1 to 0.3 (55):
- GJB2 (gap junction protein beta 2)
- GSDME (gasdermin E)
- MT-TS2 (mitochondrially encoded tRNA serine 2 (AGU/C))
- MYO7A (myosin VIIA)
- GJB6 (gap junction protein beta 6)
- SLC25A4 (solute carrier family 25 member 4)
- ATP1A3 (ATPase Na+/K+ transporting subunit alpha 3)
- TIMM8A (translocase of inner mitochondrial membrane 8A)
- DPT (dermatopontin)
- FGF3 (fibroblast growth factor 3)
- GATA3 (GATA binding protein 3)
- GFER (growth factor, augmenter of liver regeneration)
- MCM2 (minichromosome maintenance complex component 2)
- MPZ (myelin protein zero)
- MT-TC (mitochondrially encoded tRNA cysteine)
- MT-CO1 (mitochondrially encoded cytochrome c oxidase I)
- MT-CO2 (mitochondrially encoded cytochrome c oxidase II)
- MT-CO3 (mitochondrially encoded cytochrome c oxidase III)
- MT-CYB (mitochondrially encoded cytochrome b)
- MT-ND1 (mitochondrially encoded NADH dehydrogenase 1)
- MT-ND5 (mitochondrially encoded NADH dehydrogenase 5)
- MT-ND6 (mitochondrially encoded NADH dehydrogenase 6)
- MT-TF (mitochondrially encoded tRNA phenylalanine)
- MT-TK (mitochondrially encoded tRNA lysine)
- MT-TL1 (mitochondrially encoded tRNA leucine 1 (UUA/G))
- MT-TQ (mitochondrially encoded tRNA glutamine)
- MT-TS1 (mitochondrially encoded tRNA serine 1 (UCN))
- MT-TV (mitochondrially encoded tRNA valine)
- MT-TW (mitochondrially encoded tRNA tryptophan)
- MYO6 (myosin VI)
- OPA1 (OPA1 mitochondrial dynamin like GTPase)
- PEX1 (peroxisomal biogenesis factor 1)
- PEX6 (peroxisomal biogenesis factor 6)
- POU3F4 (POU class 3 homeobox 4)
- TUB (TUB bipartite transcription factor)
- WFS1 (wolframin ER transmembrane glycoprotein)
- ALMS1 (ALMS1 centrosome and basal body associated protein)
- KMT2D (lysine methyltransferase 2D)
- SMC1A (structural maintenance of chromosomes 1A)
- CNTNAP1 (contactin associated protein 1)
- MPZL2 (myelin protein zero like 2)
- ARSG (arylsulfatase G)
- P2RX2 (purinergic receptor P2X 2)
- SMPX (small muscle protein X-linked)
- MYO3A (myosin IIIA)
- IARS2 (isoleucyl-tRNA synthetase 2, mitochondrial)
- MYH14 (myosin heavy chain 14)
- ASXL3 (ASXL transcriptional regulator 3)
- NLRP3 (NLR family pyrin domain containing 3)
- SYNE4 (spectrin repeat containing nuclear envelope family member 4)
- SEMA3D (semaphorin 3D)
- SLC25A42 (solute carrier family 25 member 42)
- TPRN (taperin)
- GRXCR1 (glutaredoxin and cysteine rich domain containing 1)
- MIR96 (microRNA 96)

Score below 0.1, mostly text-mined (22):
- KCNQ4 (potassium voltage-gated channel subfamily Q member 4)
- COCH (cochlin)
- GJB3 (gap junction protein beta 3)
- TMC1 (transmembrane channel like 1)
- EYA4 (EYA transcriptional coactivator and phosphatase 4)
- ATP1A2 (ATPase Na+/K+ transporting subunit alpha 2)
- ATP6V1B1 (ATPase H+ transporting V1 subunit B1)
- DIAPH1 (diaphanous related formin 1)
- HSPA4 (heat shock protein family A (Hsp70) member 4)
- IDH2 (isocitrate dehydrogenase (NADP(+)) 2)
- MYH9 (myosin heavy chain 9)
- SOAT1 (sterol O-acyltransferase 1)
- TECTA (tectorin alpha)
- USH2A (usherin)
- CLRN1 (clarin 1)
- PSIP1 (PC4 and SRSF1 interacting protein 1)
- DFNA24 (deafness, autosomal dominant 24)
- ATP6V0A4 (ATPase H+ transporting V0 subunit a4)
- MYO15A (myosin XVA)
- SLC29A3 (solute carrier family 29 member 3)
- GIPC3 (GIPC PDZ domain containing family member 3)
- IFNLR1 (interferon lambda receptor 1)
